# L-allo-threonine aldolase activity

Organism: Macaca mulatta
Source: Gene Ontology annotations
Aspect: molecular function
Evidence codes: IEA electronic annotation

Catalysis of the reaction: L-allo-threonine = glycine + acetaldehyde.

Genes annotated directly (1):
- SHMT1 (serine hydroxymethyltransferase 1): enables, IEA

Identifier: GO:0008732
Synonyms: L-allo-threonine acetaldehyde-lyase activity
Parent terms: is a threonine aldolase activity
